p-aminobenzoyl-glutamate transmembrane transport
Escherichia coli K-12, Gene Ontology annotations

The directed movement of N-(4-aminobenzoyl)-L-glutamate across a membrane.

Identifier: GO:1902604
Synonyms: N-(4-aminobenzoyl)-L-glutamate transmembrane transport
Parent terms: is a p-aminobenzoyl-glutamate transport; is a dipeptide transmembrane transport; is a carboxylic acid transmembrane transport
Aspect: biological process
Evidence codes: IEA electronic annotation

Genes annotated directly (1):
- abgT (p-aminobenzoyl glutamate:H(+) symporter): involved in, IEA
